Organism: Homo sapiens
Source: Enrichr library Orphanet Augmented 2021
Set type: genes associated with a disease
Resource: http://www.orphadata.org/

Genes (101):
CA10, C11orf87, NCAN, GRIA2, GRID2, PAK5, FGF12, RGS8, GALNT17, CNTNAP5, CAMK2A, CNTN2, GFAP, PPFIA2, ATP2B3, SLITRK1, SCRT1, GABRG2, ELAVL3, AC026369, ELAVL4, PTPN5, RALYL, LRRC3B, CELF4,
SCN2A, CADPS, CADM2, TCEAL6, GABRB2, MMD2, LRRTM3, DYNC1I1, GABRB1, ERC2, TCEAL5, SNAP91, OPCML, TMEM196, RIT2, GAD2, SCN1A, KCNJ9, ST8SIA3, DGKB, ADCY8, NRXN1, MAGI2, SLC17A6, CACNA1B,
ASTN1, SPHKAP, CTNNA2, UNC79, GABRA1, ADGRA1, GABRG1, KCNA4, GRM5, CACNG3, GRIA1, SRRM4, STMN4, FAM135B, NEUROD6, AMER2, GRM3, KCTD16, OLFM3, TMEM151B, SYT4, HCN1, NXPH1, GRIN2B, DLGAP1,
SH3GL2, NTRK3, CDH22, CLVS2, PEX5L, SVOP, GRIA4, ANKS1B, NSG2, SCN3B, ACTL6B, SYNPR, VSTM2A, SLITRK2, ADGRB3, RBFOX1, HTR5A, TNR, GRM1, TRPM3, BSN, DLG2, SLC12A5, GRIN2A, SNAP25,
RAB3C

Gene set: Autosomal recessive congenital cerebellar ataxia due to MGLUR1 deficiency ORPHA:324262
